Organism: Homo sapiens
Source: Enrichr library DSigDB
Set type: genes related to a drug: targets, kinase assay hits, perturbation signatures and literature links
Resource: http://tanlab.ucdenver.edu/DSigDB/DSigDBv1.0/

Genes (62):
- AR (androgen receptor)
- AHR (aryl hydrocarbon receptor)
- CDT1 (chromatin licensing and DNA replication factor 1)
- ERCC1 (ERCC excision repair 1, endonuclease non-catalytic subunit)
- TDP1 (tyrosyl-DNA phosphodiesterase 1)
- IL1B (interleukin 1 beta)
- MMP9 (matrix metallopeptidase 9)
- CYP3A4 (cytochrome P450 family 3 subfamily A member 4)
- TP53 (tumor protein p53)
- DDR2 (discoidin domain receptor tyrosine kinase 2)
- ABCA1 (ATP binding cassette subfamily A member 1)
- ACKR5 (atypical chemokine receptor 5)
- CYP2C9 (cytochrome P450 family 2 subfamily C member 9)
- MPHOSPH8 (M-phase phosphoprotein 8)
- FEN1 (flap structure-specific endonuclease 1)
- CYCS (cytochrome c, somatic)
- CASP3 (caspase 3)
- CYP2D6 (cytochrome P450 family 2 subfamily D member 6 (gene/pseudogene))
- MMP2 (matrix metallopeptidase 2)
- IL10 (interleukin 10)
- GYPE (glycophorin E (MNS blood group))
- PIM2 (Pim-2 proto-oncogene, serine/threonine kinase)
- CYP1A2 (cytochrome P450 family 1 subfamily A member 2)
- MAPK3 (mitogen-activated protein kinase 3)
- NSG1 (neuronal vesicle trafficking associated 1)
- IRF6 (interferon regulatory factor 6)
- APEX1 (apurinic/apyrimidinic endodeoxyribonuclease 1)
- ALDH1A1 (aldehyde dehydrogenase 1 family member A1)
- TNF (tumor necrosis factor)
- CBX1 (chromobox 1)
- MAPT (microtubule associated protein tau)
- BBS9 (Bardet-Biedl syndrome 9)
- SENP7 (SUMO specific peptidase 7)
- TAOK1 (TAO kinase 1)
- PIK3CA (phosphatidylinositol-4,5-bisphosphate 3-kinase catalytic subunit alpha)
- PIM1 (Pim-1 proto-oncogene, serine/threonine kinase)
- KDM4A (lysine demethylase 4A)
- MPO (myeloperoxidase)
- KCNQ1 (potassium voltage-gated channel subfamily Q member 1)
- BCL2 (BCL2 apoptosis regulator)
- SLC7A1 (solute carrier family 7 member 1)
- THPO (thrombopoietin)
- SOD1 (superoxide dismutase 1)
- SENP8 (SUMO peptidase family member, NEDD8 specific)
- CYP19A1 (cytochrome P450 family 19 subfamily A member 1)
- PTP4A3 (protein tyrosine phosphatase 4A3)
- NR1H4 (nuclear receptor subfamily 1 group H member 4)
- PPARG (peroxisome proliferator activated receptor gamma)
- IL6 (interleukin 6)
- EHMT2 (euchromatic histone lysine methyltransferase 2)
- CYP2C19 (cytochrome P450 family 2 subfamily C member 19)
- ATP8A2 (ATPase phospholipid transporting 8A2)
- ROS1 (ROS proto-oncogene 1, receptor tyrosine kinase)
- SENP6 (SUMO specific peptidase 6)
- ELF3 (E74 like ETS transcription factor 3)
- NFE2L2 (NFE2 like bZIP transcription factor 2)
- CASP9 (caspase 9)
- CXCL8 (C-X-C motif chemokine ligand 8)
- NR3C1 (nuclear receptor subfamily 3 group C member 1)
- ESR1 (estrogen receptor 1)
- POLB (DNA polymerase beta)
- PLA2G7 (phospholipase A2 group VII)

Gene set: emodin BOSS
